Organism: Homo sapiens
Source: ChEA3 tissue library, heart
Content: genes co-expressed with the factor in samples of this tissue

Co-expressed genes (300):
ZSCAN23, ZBED8, CCDC142, PLAG1, RNF43, CHUK, SLC16A14, COG8, ZNF487, KLHL35, ZNF547, METTL14, LNP1, CDKL1, CCT6B, SLC9B1, H2BC15, IHO1, ST20-MTHFS, PMS2CL, ANKRD34A, QRICH1, PMS2P1, CCDC134, MINDY4,
AC004980.7, HSD17B7, PMS2P7, ZNF586, SLU7, NUDT13, EIF4A2, PCNX2, SMIM11B, NEK8, AC104389.1, RFESD, B9D1, MTHFD2P1, PMS2P2, DNAI7, UST, TRAF6, SDR42E2, MFSD8, DDX39B, AC004386.4, ACTL10, RP11-154D6.2, SNHG33,
CTC-454I21.3, RP11-460G11.2, UBAP2, RP11-540D14.8, CCDC127, GDF9, PEX2, AGTR2, RP11-618P17.4, ETV2, H2BC6, PTPRR, ZFAND1, NAP1L5, DAAM1, C12orf57, RP11-358L22.2, PABIR3, RPL7P9, RP11-628J14.1, CDPF1, CCDC90B, SLC35G6, TTC33, DBP,
CEP83, PPP1R3E, RBM14-RBM4, EIF1AX, TRMT10A, CDNF, CSKMT, WBP1, CMB9-22P13.1, UBTFL11, RPL7AP64, GBP1P1, CYB5D2, CD3G, SEMA4A, CHST5, TUBA5P, SPRTN, PAPOLG, CTD-2554C21.1, SEPTIN1, TBC1D23, HMGN1P14, CTD-2192J16.24, RANBP1,
C17orf67, TENT4A, MS4A10, ABCB5, MRPL37P1, TRO, CCNB3, P2RY13, AC074367.1, IP6K2, TBC1D5, ZNF429, TRIM23, EPB42, RAD51AP2, SPATA1, PDCD7, PXT1, RBMX, SLC23A1, IL5RA, NECAP1, ADRB2, ZC2HC1C, PPM1N,
CCDC163, HSPA13, HIGD2B, TMEM253, MISP, HSD17B7P2, RP11-43P5.1, DNAJC17, PRMT9, CTC-325H20.7, RP11-701H24.9, FAM110B, TTC39C, CNR2, GPR85, MTERF2, PUS1, MTMR12, RHOXF2B, ARIH2OS, ASCC1, LEKR1, FRS2, KLHL11, POP4,
SLC60A2P1, EAPP, FDXACB1, TAF1L, RP11-114H7.1, UBTFL9, PMS2P4, DNAJB5P1, H2BC8, LPXN, RP11-478C6.1, RP11-578F21.6, RP11-705C15.2, AC003682.17, PSG2, ZNF628, RAB2B, MRPL55, MAGED4, U91328.2, PRR3, RP11-354K4.1, PPM1D, ZNF570, HNRNPA1P12,
ZNF184, NOP58, ARHGEF33, RPP30, ELL2P1, ZNF887P, IL23A, CCNK, HELQ, APPBP2, ITCH, PPP4R1L, BORCS5, SCUBE2, IL32, BTN2A3P, GAPDHP69, SPIDR, TAFA2, ZNF610, C10orf62, EMX2, ZNF830, H4C9, ZNF324B,
SNHG32, PTGES3L-AARSD1, SEPTIN7P9, C18orf32, MTND5P12, TTC32, ZNF230, IGKV3D-15, AHSP, DPF3, C19orf81, RP5-1049N15.2, RP4-613B23.5, CLXN, CATIP, KRT10-AS1, DKC1, ATRAID, AC003002.6, TGDS, ABCG5, SAP30, ASXL2, ZNF791, P2RY12,
TNFSF9, BLTP3A, BOLA1, CCDC89, TOR2A, MRPS28, H4C16, CDADC1, NSUN4, LIMS4, SHF, PRDM8, MRPS14, LINC03042, SMIM17, AD000671.6, ZNF821, DOP1A, SETP5, CTD-2006C1.13, CTC-360J11.4, BRD2, GUCY1B2, CHST8, FBXL2,
LPAR6, ZNF684, ZNF14, C2, SLC46A2, RP11-688H10.1, ZNF638, RP11-497H16.8, UBQLN3, GRAMD4P3, RP11-108F13.2, HES1, ZNF248, AC006033.22, PIBF1, RP11-792A8.1, RP11-403I13.10, H3C10, GPR21, TTLL9, PHOSPHO2, ING4, RP11-665C16.1, H2BC27P, ASS1P2,
RPL14P1, RP11-449L13.2, USF1, CRNKL1, CNOT4, IFT57, SCRT1, RP11-293B7.1, RP11-181D18.4, RP11-767L7.1, MIA2, GPR35, CD28, ACTG1P24, RP11-480G7.2, HELZ2, RP11-483G21.3, MED31, MTHFR, TMEM78, ABCF3, TMEM69, OR52W1, DUSP10, ARL10

Transcription factor: ZNF599 (zinc finger protein 599)
